TG(18:3(9Z,12Z,15Z)/14:1(9Z)/20:4(8Z,11Z,14Z,17Z))
Homo sapiens, Harmonizome dataset HMDB Metabolites of Enzymes

Link: http://www.hmdb.ca/metabolites/HMDB55199
Set type: metabolite
Association: protein-metabolite associations by manual literature curation
Measurement: association by literature curation

Genes (34):
APOA1 APOA4 APOA5 APOB APOC3 APOE CD36 CEL CES1 CETP CPT1A CPT1B CPT2 DGAT1 DGAT2 LIPA LIPC LIPE LIPF LIPG LPL MGLL MOGAT1 MOGAT2 MOGAT3
MTTP P4HB PLB1 PNLIP PNLIPRP1 PNLIPRP2 PNPLA3 PNPLA4 SLC27A1
